Gene list: Zika virus nonstructural protein NS3 (gene: flavivirus polyprotein)
Species: Homo sapiens
Database: Enrichr library Virus-Host PPI P-HIPSTer 2020
Set type: human proteins that interact, or are predicted to interact, with a virus or viral protein
Resource: http://phipster.org/

Genes (39):
CSNK2A1, ARRB2, ITGA4, CTNNB1, TK1, MAGOH, SFN, AMBP, RAD23B, NPM1, STAT3, YWHAH, YWHAG, ATM, GRB2, YWHAZ, YWHAB, STAT1, PAICS, DDX3X, VCP, FN1, WFDC8, EPPIN, YWHAE,
SRC, EP300, SMARCA5, HSPA4, BAG3, TRIM28, ARHGEF4, SQSTM1, SPINT2, YWHAQ, NDUFA9, BRCA1, APP, SUMO2
